GO term: erythrocyte homeostasis
Species: Homo sapiens
Database: Gene Ontology annotations
Description: Any process of regulating the production and elimination of erythrocytes within an organism.
Identifier: GO:0034101
Synonyms: RBC homeostasis; red blood cell homeostasis
Parent terms: is a myeloid cell homeostasis
Child terms with annotated genes: erythrocyte differentiation (74)
Aspect: biological process
Evidence codes: IEA electronic annotation; IMP mutant phenotype; ISS sequence or structural similarity

Genes annotated directly (5):
- RPS24 (ribosomal protein S24): involved in, IMP PMID:17186470; IMP PMID:18230666
- RPS17 (ribosomal protein S17): involved in, IMP PMID:17647292
- NCKAP1L (NCK associated protein 1 like): involved in, ISS; IEA
- HMOX1 (heme oxygenase 1): involved in, IMP PMID:9884342
- AMPD3 (adenosine monophosphate deaminase 3): involved in, IEA

Further genes annotated to more specific terms (73):
- CDK5RAP3 (CDK5 regulatory subunit associated protein 3)
- ATP5IF1 (ATP synthase inhibitory factor subunit 1)
- EPO (erythropoietin)
- DYRK3 (dual specificity tyrosine phosphorylation regulated kinase 3)
- LYAR (Ly1 antibody reactive)
- SH2B3 (SH2B adaptor protein 3)
- TAL1 (TAL bHLH transcription factor 1, erythroid differentiation factor)
- UBA5 (ubiquitin like modifier activating enzyme 5)
- NEMP1 (nuclear envelope integral membrane protein 1)
- FTH1 (ferritin heavy chain 1)
- PTPN2 (protein tyrosine phosphatase non-receptor type 2)
- MIMS2 (mitochondrial inner membrane structural 2)
- JAK2 (Janus kinase 2)
- HBQ1 (hemoglobin subunit theta 1)
- KIT (KIT proto-oncogene, receptor tyrosine kinase)
- RPS19 (ribosomal protein S19)
- NCOA4 (nuclear receptor coactivator 4)
- RCOR1 (REST corepressor 1)
- BAP1 (BRCA1 associated deubiquitinase 1)
- SLC1A5 (solute carrier family 1 member 5)
- AHSP (alpha hemoglobin stabilizing protein)
- HIPK2 (homeodomain interacting protein kinase 2)
- CEBPG (CCAAT enhancer binding protein gamma)
- HEATR3 (HEAT repeat containing 3)
- RPS14 (ribosomal protein S14)
- ALAS2 (5'-aminolevulinate synthase 2)
- PLEK2 (pleckstrin 2)
- IKZF1 (IKAROS family zinc finger 1)
- HSCB (HscB mitochondrial iron-sulfur cluster cochaperone)
- ZFPM1 (zinc finger protein, FOG family member 1)
- UFL1 (UFM1 specific ligase 1)
- MYB (MYB proto-oncogene, transcription factor)
- G6PD (glucose-6-phosphate dehydrogenase)
- CDIN1 (CDAN1 interacting nuclease 1)
- MPIG6B (megakaryocyte and platelet inhibitory receptor G6b)
- VEGFA (vascular endothelial growth factor A)
- HSPA9 (heat shock protein family A (Hsp70) member 9)
- TGFBR3 (transforming growth factor beta receptor 3)
- HBG1 (hemoglobin subunit gamma 1)
- INHBA (inhibin subunit beta A)
- LYN (LYN proto-oncogene, Src family tyrosine kinase)
- TSPO2 (translocator protein 2)
- SLC25A38 (solute carrier family 25 member 38)
- HBM (hemoglobin subunit mu)
- SLC25A40 (solute carrier family 25 member 40)
- CASP3 (caspase 3)
- HBD (hemoglobin subunit delta)
- HBZ (hemoglobin subunit zeta)
- HBG2 (hemoglobin subunit gamma 2)
- GLRX5 (glutaredoxin 5)
- KLF1 (KLF transcription factor 1)
- ACIN1 (apoptotic chromatin condensation inducer 1)
- HBB (hemoglobin subunit beta)
- FTL (ferritin light chain)
- DMTN (dematin actin binding protein)
- FLVCR1 (FLVCR choline and heme transporter 1)
- HBA1 (hemoglobin subunit alpha 1)
- SMIM1 (small integral membrane protein 1 (Vel blood group))
- SELENOW (selenoprotein W)
- GATA1 (GATA binding protein 1)
- ZBTB7A (zinc finger and BTB domain containing 7A)
- RACGAP1 (Rac GTPase activating protein 1)
- INHA (inhibin subunit alpha)
- HCLS1 (hematopoietic cell-specific Lyn substrate 1)
- EPAS1 (endothelial PAS domain protein 1)
- SLC25A5 (solute carrier family 25 member 5)
- ID2 (inhibitor of DNA binding 2)
- KCNQ1 (potassium voltage-gated channel subfamily Q member 1)
- HBE1 (hemoglobin subunit epsilon 1)
- ABCB10 (ATP binding cassette subfamily B member 10)
- KMT2E (lysine methyltransferase 2E (inactive))
- MED1 (mediator complex subunit 1)
- MFHAS1 (multifunctional ROCO family signaling regulator 1)
